Gene list: PMC7454314-supplementary File S2 (Degs) bbaa173.xlsx-Up Regulated-SARS
Species: Homo sapiens
Database: Enrichr library Rummagene signatures
Study: PMC7454314
Set type: gene sets mined from supplementary tables of open-access papers
Resource: https://rummagene.com/

Labelled up (354):
PPBP SPTB CRISP2 FCGR3A TREM1 GAS7 MSRB1 H2AC19 MSRA KCNH1 RLBP1 MYLK TNC GPER1 H1-0 SSX9P S100A8 TP53I11 GCA MGAM KL GNG10 SSX4 PRM1 NCF1
H4C12 BCL3 ITGAM RNASE3 ABCB9 LILRA1 SSX3 EIF1AY BMX VSIG4 CLEC5A NFKBIA MAFG GGT2P IFNAR2 TAL1 CYP27A1 AP1M2 COL1A1 MBOAT7 VNN1 QPCT B4GALT5 MAP3K13 ALOX5
LILRA4 IGFBP2 IMPA2 WNT1 CTNNAL1 SNAI1 DEFA5 IL1RN SSX1 ORM2 CEBPE GABRB3 PSG1 DSC2 TSPAN12 BMP3 SSX4B TFF3 ST6GALNAC2 SIL1 CXCL1 EPAS1 HP ITGB4 H2AC8
TST SLPI CD177 NECTIN1 GRK4 TACSTD2 LUM NAMPT INHBA SNCA MEF2D GSK3B GRIN2D GGT3P DEPP1 TOP2A TPM1 GYG1 RAB31 BASP1 CXCR1 RETN DNASE1L2 IL1R2 REPS2
CLDN17 MYL9 PSG8 CLSTN2 NCF4 CENPF LILRB2 MARCO MMP8 DYSF HBA1 BCL2A1 CLSPN PSG4 HBG1 G0S2 CHAD RPS4X RTN2 RARRES2 MS4A3 HBG2 EDDM3B SLC2A3 TBX2
H1-3 H4C16 NFIL3 PADI4 RNASE2 GRB10 RRM2 SCD TNF WNT8B LRRC3 NCF1B QSOX1 CYP4F3 PFKFB3 ADGRL2 ALPL HCAR2 H4C3 FPR1 SPEG MAP1B H3C2 CDC20 LILRA3
KDM5D SSX2 OVOL1 ACTN1 NEK2 GGH CENPE H4C5 AQP9 CXCL2 CLU CEACAM1 RAPSN PDE6H PPP1R15A PHOX2B ADM NCAPG KCNA2 H3C14 GGT1 HBB H4C8 GMPR KCNJ15
RGR PSG3 GINS2 TLR2 CDK5R2 PDXK LILRB5 PCOLCE2 DHRS9 GYPA MPO ELANE BIK H1-2 ANKRD2 HPR MIA HCAR3 FHL2 PSG9 HBA2 SLC2A14 TIMP2 PCDHA5 ANXA3
PYGL GGTLC2 HBQ1 CLEC4E SLC1A3 FOLR2 S100A9 FTCD SSX5 CA4 SLC6A4 SPAG8 RAB13 PRTN3 TPST1 ANG H4C14 ACSL1 C3AR1 GPR68 MSX1 SLC19A1 PSG6 XK H2AC4
INSR MMP25 NCF1C ORM1 AGTR2 PTX3 CKAP4 MMP9 COL10A1 HAAO CXCR2 TALDO1 SSX8P SLCO4A1 CAMP FOLR3 HBD OLR1 CEACAM7 RNF17 LTF CEACAM6 NFE2 CEACAM5 EFS
PTPRT H4C13 SPARC TYMS HLX SSX2B DNAH9 BCL6 IRS2 CDHR5 CHI3L1 CHIT1 CTSG CRISP3 SLC22A1 GYPB FOXO3 RNASE1 CSTA CD9 TRIB1 WFDC1 RRAGD CCNB2 NPPC
H3C15 CMKLR2 LILRB1 GABRE ANPEP CD24 NOTCH3 GGTLC3 TK1 LYL1 H4C4 NIBAN1 PSG7 S100A11 DACH1 SLC6A8 H3C13 LILRA2 LILRA6 H4C9 ACTL7B GCNT3 H2AC18 H4C1 TNFAIP6
SSX7 ARG1 H2BC5 TGFB1I1 HBE1 RAD51 SSX6P EPB42 H4C11 KLF5 GSN EIF1AX ST8SIA5 BPI FCGR3B GADD45A MAPK14 CD151 ALOX12B SERGEF EDDM3A IL1R1 MC3R PCSK1 RYR2
THBS4 CDA ITGA2B H4C15 GYPE CXCL3 CLEC1B LCN2 H4C2 SLC4A1 FKBP1B TXN DDX3Y GP1BA F5 EGR1 EFNA1 DMTN H4C6 CEACAM21 C5AR1 KIF20A SCN2B PGLYRP1 IL20RA
PTPN21 GGTLC1 RUNDC3A BIRC5
